GOBP_POSITIVE_REGULATION_OF_RUFFLE_ASSEMBLY
Homo sapiens, MSigDB 2026.2.Hs, GO biological process

positive regulation of ruffle assembly

Exact source: GO:1900029

Members (15):
CARMIL2 COBL DEF8 EPS8 EPS8L1 EPS8L2 EPS8L3 HRAS NDEL1 NLGN1 P2RY12 PFN1 PLEKHM1 RAC1 TSLIG3A
